# PROZ

Organism: Homo sapiens
Source: miEAA, NPInter precursor

microRNAs (3):
hsa-mir-206 hsa-mir-421 hsa-mir-6838
